Tumor of Rete Testis
Homo sapiens, DisGeNET, all sources

UMLS: C1720811
Class: Neoplastic Process

Score 0.3 or more (6):
DMRT1 ERCC1 ERCC4 KITLG BAP1 ATF7IP
